Organism: Homo sapiens
Source: miEAA, miRPathDB GO Biological process mature

microRNAs (3):
hsa-miR-199a-3p, hsa-let-7b-5p, hsa-miR-16-5p

microRNA set: transcription by RNA polymerase I
